congenital myopathy 22B
Xenopus tropicalis, Alliance of Genome Resources disease annotations

A congenital myopathy that is characterized by in utero onset of severe muscle weakness manifest as fetal akinesia and that has material basis in homozygous or compound heterozygous mutation in the SCN4A gene on chromosome 17q23.

Identifier: DOID:0081355
Synonyms: CMYO22B; CMYP22B; congenital myopathy 22B, severe fetal
Parent terms: is a autosomal recessive disease; is a congenital myopathy
Evidence codes: IEA electronic annotation

Associated genes (1):
- scn4a (sodium channel, voltage gated, type IV alpha subunit): implicated via orthology, IEA based on SCN4A (Hsa)
